Organism: Homo sapiens
Source: DisGeNET, all sources
Class: Mental or Behavioral Dysfunction

Score 0.3 or more (12):
MAOA COMT DDC IFNA2 LMX1B NOS1 ABCB1 POMC TRPC6 XK DGCR8 DTNBP1

Score 0.1 to 0.3 (1):
REM1

Score below 0.1, mostly text-mined (64):
- TDO2 (tryptophan 2,3-dioxygenase)
- ARSD (arylsulfatase D)
- OPN1SW (opsin 1, short wave sensitive)
- BDNF (brain derived neurotrophic factor)
- GABPA (GA binding protein transcription factor subunit alpha)
- GTS (Gilles de la Tourette syndrome)
- MAP6 (microtubule associated protein 6)
- NFE2L2 (NFE2 like bZIP transcription factor 2)
- PRODH (proline dehydrogenase 1)
- NR2E1 (nuclear receptor subfamily 2 group E member 1)
- TPH1 (tryptophan hydroxylase 1)
- DISC1 (DISC1 scaffold protein)
- ADGRB3 (adhesion G protein-coupled receptor B3)
- AP2S1 (adaptor related protein complex 2 subunit sigma 1)
- DRD2 (dopamine receptor D2)
- EPO (erythropoietin)
- ESR1 (estrogen receptor 1)
- FMR1 (fragile X messenger ribonucleoprotein 1)
- G6PD (glucose-6-phosphate dehydrogenase)
- GATM (glycine amidinotransferase)
- GDNF (glial cell derived neurotrophic factor)
- GRIN2B (glutamate ionotropic receptor NMDA type subunit 2B)
- LEP (leptin)
- MAPT (microtubule associated protein tau)
- MSX1 (msh homeobox 1)
- MSX2 (msh homeobox 2)
- OXTR (oxytocin receptor)
- PAEP (progestagen associated endometrial protein)
- PRKN (parkin RBR E3 ubiquitin protein ligase)
- PDE4A (phosphodiesterase 4A)
- MAPK3 (mitogen-activated protein kinase 3)
- PRL (prolactin)
- SLC6A4 (solute carrier family 6 member 4)
- TBX1 (T-box transcription factor 1)
- TOP1 (DNA topoisomerase I)
- TSC2 (TSC complex subunit 2)
- UBE3A (ubiquitin protein ligase E3A)
- VDR (vitamin D receptor)
- TUBA1A (tubulin alpha 1a)
- USP9X (ubiquitin specific peptidase 9 X-linked)
- SQSTM1 (sequestosome 1)
- GTF2IRD1 (GTF2I repeat domain containing 1)
- SEMA4B (semaphorin 4B)
- CAMKK2 (calcium/calmodulin dependent protein kinase kinase 2)
- ADNP2 (ADNP homeobox 2)
- ARHGEF9 (Cdc42 guanine nucleotide exchange factor 9)
- ADGRL3 (adhesion G protein-coupled receptor L3)
- NOSIP (nitric oxide synthase interacting protein)
- RLIM (ring finger protein, LIM domain interacting)
- WAC (WW domain containing adaptor with coiled-coil)
- ULK4 (unc-51 like kinase 4)
- UBA6 (ubiquitin like modifier activating enzyme 6)
- LRP2BP (LRP2 binding protein)
- CELF4 (CUGBP Elav-like family member 4)
- MUL1 (mitochondrial E3 ubiquitin protein ligase 1)
- IMMP2L (inner mitochondrial membrane peptidase subunit 2)
- LRRK2 (leucine rich repeat kinase 2)
- TPH2 (tryptophan hydroxylase 2)
- DGKK (diacylglycerol kinase kappa)
- CBLL2 (Cbl proto-oncogene like 2)
- CADM2 (cell adhesion molecule 2)
- SLC9A9 (solute carrier family 9 member A9)
- CPP (ceruloplasmin pseudogene)
- MIR125A (microRNA 125a)

Disease: Behavior Disorders
UMLS: C0004930
